QRICH1
Homo sapiens, Enrichr library BioPlex 2017

Set type: proteins that physically interact with the named protein or belong to its complex
Resource: http://bioplex.hms.harvard.edu/

Genes (11):
- BAG4 (BAG cochaperone 4)
- FSCN2 (fascin actin-bundling protein 2, retinal)
- GAN (gigaxonin)
- HSPA8 (heat shock protein family A (Hsp70) member 8)
- HSPBP1 (HSPA (Hsp70) binding protein 1)
- LHX6 (LIM homeobox 6)
- LPXN (leupaxin)
- NTAQ1 (N-terminal glutamine amidase 1)
- PMM1 (phosphomannomutase 1)
- SNRNP27 (small nuclear ribonucleoprotein U4/U6.U5 subunit 27)
- WRAP73 (WD repeat containing, antisense to TP73)
